25-hydroxycholecalciferol-23-hydroxylase activity
Macaca mulatta, Gene Ontology annotations

Catalysis of the reaction: calcidiol + 2 H+ + O2 + 2 reduced [adrenodoxin] = (23S)-23,25-dihydroxycalciol + H2O + 2 oxidized [adrenodoxin].

Identifier: GO:0062180
Parent terms: is a vitamin D 23-hydroxylase activity
Aspect: molecular function
Evidence codes: IEA electronic annotation

Genes annotated directly (1):
- CYP24A1 (cytochrome P450 family 24 subfamily A member 1): enables, IEA
